Gene list: PMC10963452__F2
Species: Homo sapiens
Database: Harmonizome dataset PFOCR Pathway Figure Associations 2024
Description: Schematic plots illustrate the signaling mechanism of various adipokines in intervertebral disc cells (Pathway Figure Optical Character Recognition, )
Study: PMC10963452
Link: https://pfocr.wikipathways.org/figures/PMC10963452__F2.html
Set type: pathway
Association: protein-pathway associations extracted from figures in published literature
Measurement: association by literature curation

Genes (12):
- ADIPOR2 (adiponectin receptor 2)
- APPL1 (adaptor protein, phosphotyrosine interacting with PH domain and leucine zipper 1)
- CMKLR1 (chemerin chemokine-like receptor 1)
- RHOA (ras homolog family member A)
- C6 (complement C6)
- ADIPOR1 (adiponectin receptor 1)
- STAT3 (signal transducer and activator of transcription 3)
- JAK2 (Janus kinase 2)
- CTNNB1 (catenin beta 1)
- SIRT1 (sirtuin 1)
- MYD88 (MYD88 innate immune signal transduction adaptor)
- LEPR (leptin receptor)
